Organism: Homo sapiens
Source: Harmonizome dataset GO Molecular Function Annotations 2015
Set type: molecular function

Genes (7):
AVPR1A, AVPR1B, AVPR2, INPP5K, NLRP6, NPSR1, OXTR

Set: vasopressin receptor activity
Combining with vasopressin to initiate a change in cell activity. (Gene Ontology, GO_0005000)
Link: http://amigo.geneontology.org/amigo/term/GO:0005000
